Disease: congenital variant of Rett syndrome
Species: Caenorhabditis elegans
Database: Alliance of Genome Resources disease annotations
Description: A pervasive developmental disorder characterized by microcephaly, developmental delay, severe cognitive disabilities, early-onset dyskinesia and hyperkinetic movements, stereotypies, epilepsy, and cerebral malformation that has material basis in heterozygous mutation in the FOXG1 gene on chromosome 14q13, encoding forkhead box protein G1.
Identifier: DOID:0070657
Synonyms: atypical Rett syndrome; FOXG1 DISORDER; FOXG1-RELATED CONDITION; FOXG1-RELATED DISORDERS; FOXG1 syndrome; Rett syndrome, congenital variant
Parent terms: is a autosomal dominant disease; is a pervasive developmental disorder; is a Rett syndrome
Evidence codes: IEA electronic annotation

Associated genes (1):
- fkh-2 (Forkhead box protein fkh-2): implicated via orthology, IEA based on FOXG1 (Hsa), Foxg1 (Mmu)
